dorsal appendage
Drosophila melanogaster, Alliance of Genome Resources curated wild-type expression

Paired appendage of the eggshell, located on the anterior-dorsal side of the egg, just posterior to the operculum. Functions as a respiratory structure. The dorsal appendages are formed during the final stages of oogenesis, when dorsal appendage forming follicle cells form paired tubular structures and secrete chorion proteins into the tube lumens to create the dorsal appendages. During eggshell maturation the dorsal appendage forming cells slough off, revealing the chorionic dorsal appendages inside.

Identifier: FBbt:00000046
Synonyms: chorionic appendage
Parent terms: is a chorionic specialization

Genes expressed here (4):
- 18w (18 wheeler): (adult stage, in situ reporter) PMID:2855515; (oogenesis stage S14, in situ reporter) PMID:2855515
- Cad74A (Cadherin 74A): (oogenesis stage S13, immunohistochemistry) PMID:18708045; (oogenesis stage S13, RNA in situ) PMID:18708045
- kay (kayak): (oogenesis stage S11, protein expression) PMID:20659448
- Prip (prip): (adult stage, RNA in situ) PMID:15056610; (oogenesis stage S14, RNA in situ) PMID:15056610
